GO term: oxidoreductase activity, acting on the CH-CH group of donors, quinone or related compound as acceptor
Species: Escherichia coli K-12
Database: Gene Ontology annotations
Description: Catalysis of an oxidation-reduction (redox) reaction in which a CH-CH group acts as a hydrogen or electron donor and reduces a quinone or related compound.
Identifier: GO:0016635
Parent terms: is a oxidoreductase activity, acting on the CH-CH group of donors
Child terms with annotated genes: succinate dehydrogenase (quinone) activity (5); protoporphyrinogen oxidase activity, quinone as acceptor (1); dihydroorotate dehydrogenase (quinone) activity (1)
Aspect: molecular function
Evidence codes: NAS non-traceable author statement

Complexes and other annotated entities (1):
- Plasma membrane fumarate reductase complex: enables, NAS PMID:11850430

Further genes annotated to more specific terms (7):
frdA, frdB, hemG, pyrD, sdhA, sdhB, sdhC
